Disease: steroid-resistant nephrotic syndrome
Species: Homo sapiens
Database: GenCC gene-disease validity submissions
Identifier: MONDO:0044765

Genes (1):
- KAT2B (lysine acetyltransferase 2B): limited (autosomal recessive, PanelApp Australia) PMID:39366742
